GOBP_REGULATION_OF_ANATOMICAL_STRUCTURE_SIZE
Homo sapiens, MSigDB 2026.2.Hs, GO biological process

regulation of anatomical structure size

Exact source: GO:0090066

Members (413):
SLC12A4, AQP12B, MRGPRD, CAPZB, STK39, AVIL, KANK3, ADRA1A, HTR1D, DOCK5, ADD2, EPS8, PTEN, PRKG1, BDKRB2, ARPC5L, CCL21, GCLM, FGA, FLII, ADCY6, TRIOBP, MAP2K1, RAB3B, RASA1,
PLS1, TRPV2, ARF6, KANK4, ITGB1, DISC1, AQP11, TRIM46, PRR16, CDC42EP1, ZDHHC21, MAP3K13, CAPZA2, TENM1, SWAP70, PTGIR, SEMA6D, SEMA7A, CDC42EP5, PICALM, HTR1B, ITGA9, WNT7B, RDX, GSN,
ARHGAP28, ADRB1, WNK3, HCK, C15orf62, ARPC5, RAB21, SLIT2, MAP1B, SH3BP1, ADORA1, CSF3, SIN3A, MYLK, HIP1R, MSN, TBXA2R, WDR1, AMOT, AKT1S1, ITGA1, EDN3, VILL, TMOD3, ITGB1BP1,
FGG, BLOC1S1, CCL11, CPS1, ADORA2B, SHANK3, ACE2, FGF13, PLEKHH2, CCL24, DIP2B, PYCARD, PLXNA3, ZFYVE27, TNF, RAP1GDS1, FBN1, MAP3K7, MIR92A1, CYRIA, USH1C, KCNMB2, DRD1, COTL1, CDC42EP3,
AP2M1, PRKCD, NCKAP1L, PRKCE, RAB22A, MTOR, ULK2, GAB1, SCT, TACR1, MAP2, ADCY10, EDNRB, P2RX7, MT3, EDNRA, MIR21, FAAH, RARG, ISLR2, AVPR1A, ACTN2, KLF2, SOD1, CLNS1A,
ADRA1B, TBXAS1, KCNK6, INS, ABCB8, MAG, PREX1, NCKAP1, SMTNL1, AGTR1, EZR, MYO3A, ISLR, RHOA, POU4F2, PIK3CA, NAA80, JUP, SERPINF2, LMOD2, ADORA2A, KANK2, FGB, ULK1, CYRIB,
GJA5, SLIT1, PUM2, LRRC8E, GCLC, BDNF, LAMTOR4, SVEP1, CCDC51, OXGR1, TWF2, HCLS1, LIMA1, BRK1, TMOD1, FCHSD2, PRKD1, MAPT, SCIN, NTN1, LATS1, CTTN, P2RY2, HTR2A, ARHGAP40,
DNM1, MIR138-1, ITGA4, NHERF1, ANAPC2, CAPG, BAG4, BIN1, ANO6, SCARB1, PFN2, PAFAH1B1, RTN4R, PDXP, ADM, CDHR2, ALOX15, AQP1, PER2, PLEK, VIM, SEMA5A, KNG1, ABITRAM, DOCK4,
TRPA1, CCL26, SNX9, ADRB2, FER, NPPB, WNK1, HP1BP3, CDH2, KANK1, CDC42EP4, F2R, RIN3, BORCS6, LIMK1, PTPN11, VEGFA, CFL2, CAV3, S100A1, ARHGAP4, P2RY1, AVP, GNB3, DAAM2,
AVPR1B, CARMIL1, LMOD3, ECE1, CHMP3, AGTR2, RPTOR, WASHC2C, ADRB3, ROCK2, PTPRS, ADD3, CAPZA1, ARHGAP5, WAS, NEB, HRH1, SOD2, NCK1, RGMA, NRCAM, SLC12A2, AVPR2, SCPEP1, SNAPIN,
ARHGAP18, SLC6A4, NRP1, TRPC5, KAT2B, SSH1, LMOD1, SLC8A1, BAIAP2L2, OXTR, TRPV4, ASB2, HRH2, MEGF8, PLEKHG2, KCNMB4, ADRA1D, TMOD2, PECAM1, ACE, TMSB4X, CDKL3, RAB5A, CDC42EP2, PFN3,
ARFGEF1, BORCS8, AQP12A, EPHA7, HTR7, NPR1, BLOC1S2, GSK3B, ATP2B1, CARMIL2, NOS1, CDH1, KCNMA1, PEX11A, PAX2, GOLGA4, ATP13A2, DCC, CASR, KXD1, MYO3B, ALS2, RAP1GAP2, OLFM1, BCL11A,
VIL1, SVIL, EDN1, CAPZA3, TRPM4, AGT, PIK3C2A, ELAVL1, FCHSD1, SSH3, CALCA, HTR1A, GDI1, RNF6, PAK1, ESAM, LEP, RUFY3, MMP2, MIR153-1, NPPA, APOE, LAMTOR5, AQP4, CALHM5,
ADRA2B, SEMA6C, ADRA2C, GBA2, RGS2, GPRC5B, CYFIP2, CLCN3, SHTN1, ADD1, SRC, PFN1, UTS2R, MYL9, UTS2, SSH2, SEMA4D, TMOD4, ABL1, UTS2B, ARHGAP35, ADNP, BAIAP2, TWF1, NOS3,
SCTR, SLC26A5, GPER1, HSP90AA1, DNAJC16, TMSB4Y, KEL, CCR7, HTR2B, ROCK1, UCN, CLASP2, CLCN6, CDKL5, BMPR2, LRRK2, MYADM, CRP, CRACD, EVL, F2RL1, MACF1, NCK2, SLC12A6, DEPTOR,
KIAA0319, PPARD, RTN4, SLC12A1, CAV1, CFL1, PEX11G, VASP, OXSR1, SMURF1, PLXNA4, BORCS7, PAK3, STUB1, PEX11B, MIR214, PTK2B, CDHR5, CLN3, HNF1B, HAX1, EDN2, LRRC8A, MTPN, BORCS5,
CXCL12, EFNA5, CYFIP1, DSCAM, SEMA3A, ADRA2A, MTNR1B, SEMA3G, CD38, BAIAP2L1, DNM2, SPP1, L1CAM
